Gene set: HAO2-IT1
Species: Homo sapiens
Database: Enrichr library lncHUB lncRNA Co-Expression
Set type: genes whose expression correlates most with the named gene across public RNA-seq samples
Resource: https://amp.pharm.mssm.edu/lnchub/

Genes (100):
- ACAA1 (acetyl-CoA acyltransferase 1)
- ACOT12 (acyl-CoA thioesterase 12)
- ACSM5 (acyl-CoA synthetase medium chain family member 5)
- ADH1A (alcohol dehydrogenase 1A (class I), alpha polypeptide)
- ADH4 (alcohol dehydrogenase 4 (class II), pi polypeptide)
- ADH6 (alcohol dehydrogenase 6 (class V))
- ADRA1A (adrenoceptor alpha 1A)
- AFM (afamin)
- AGXT (alanine--glyoxylate aminotransferase)
- AKR1D1 (aldo-keto reductase family 1 member D1)
- APOA5 (apolipoprotein A5)
- APOC3 (apolipoprotein C3)
- APOF (apolipoprotein F)
- ARID3C (AT-rich interaction domain 3C)
- ASPDH (aspartate dehydrogenase domain containing)
- C17orf100 (chromosome 17 open reading frame 100)
- C6 (complement C6)
- C8A (complement C8 alpha chain)
- C8B (complement C8 beta chain)
- C9 (complement C9)
- CIDEB (cell death inducing DFFA like effector b)
- CYP2A13 (cytochrome P450 family 2 subfamily A member 13)
- CYP2B6 (cytochrome P450 family 2 subfamily B member 6)
- CYP2C19 (cytochrome P450 family 2 subfamily C member 19)
- CYP2C8 (cytochrome P450 family 2 subfamily C member 8)
- CYP4A11 (cytochrome P450 family 4 subfamily A member 11)
- CYP4A22 (cytochrome P450 family 4 subfamily A member 22)
- CYP4F2 (cytochrome P450 family 4 subfamily F member 2)
- CYP8B1 (cytochrome P450 family 8 subfamily B member 1)
- DAO (D-amino acid oxidase)
- DEPDC7 (DEP domain containing 7)
- DHODH (dihydroorotate dehydrogenase (quinone))
- DLEC1 (DLEC1 cilia and flagella associated protein)
- DPYS (dihydropyrimidinase)
- F11 (coagulation factor XI)
- F9 (coagulation factor IX)
- FETUB (fetuin B)
- FTCD (formimidoyltransferase cyclodeaminase)
- FUOM (fucose mutarotase)
- FXYD1 (FXYD domain containing ion transport regulator 1)
- GCKR (glucokinase regulator)
- GDF2 (growth differentiation factor 2)
- GLS2 (glutaminase 2)
- GYS2 (glycogen synthase 2)
- HAAO (3-hydroxyanthranilate 3,4-dioxygenase)
- HAMP (hepcidin antimicrobial peptide)
- HAO1 (hydroxyacid oxidase 1)
- HAO2 (hydroxyacid oxidase 2)
- HGFAC (HGF activator)
- HMGCL (3-hydroxy-3-methylglutaryl-CoA lyase)
- HP (haptoglobin)
- HPR (haptoglobin-related protein)
- HPX (hemopexin)
- HSD17B13 (hydroxysteroid 17-beta dehydrogenase 13)
- IGFALS (insulin like growth factor binding protein acid labile subunit)
- IL27 (interleukin 27)
- KDM8 (lysine demethylase 8 (putative))
- KLKB1 (kallikrein B1)
- LCAT (lecithin-cholesterol acyltransferase)
- LEAP2 (liver enriched antimicrobial peptide 2)
- LPA (lipoprotein(a))
- MAT1A (methionine adenosyltransferase 1A)
- MIP (major intrinsic protein of lens fiber)
- NAT2 (N-acetyltransferase 2)
- NOP9 (NOP9 nucleolar protein)
- NR1I3 (nuclear receptor subfamily 1 group I member 3)
- OIT3 (oncoprotein induced transcript 3)
- PANK1 (pantothenate kinase 1)
- PCK2 (phosphoenolpyruvate carboxykinase 2, mitochondrial)
- PIPOX (pipecolic acid and sarcosine oxidase)
- PLGLB1 (plasminogen like B1)
- PLGLB2 (plasminogen like B2)
- PON1 (paraoxonase 1)
- PON3 (paraoxonase 3)
- PROC (protein C, inactivator of coagulation factors Va and VIIIa)
- PROZ (protein Z, vitamin K dependent plasma glycoprotein)
- PXMP2 (peroxisomal membrane protein 2)
- RDH16 (retinol dehydrogenase 16)
- RGPD1 (RANBP2 like and GRIP domain containing 1)
- RGPD2 (RANBP2 like and GRIP domain containing 2)
- RIDA (reactive intermediate imine deaminase A)
- SAA4 (serum amyloid A4, constitutive)
- SARDH (sarcosine dehydrogenase)
- SERPINA10 (serpin family A member 10)
- SERPINA11 (serpin family A member 11)
- SERPINA4 (serpin family A member 4)
- SLC10A1 (solute carrier family 10 member 1)
- SLC22A1 (solute carrier family 22 member 1)
- SLC22A10 (solute carrier family 22 member 10 (gene/pseudogene))
- SLC25A47 (solute carrier family 25 member 47)
- SLC27A5 (solute carrier family 27 member 5)
- SPP2 (secreted phosphoprotein 2)
- SPRYD4 (SPRY domain containing 4)
- SULT1A2 (sulfotransferase family 1A member 2)
- TMEM82 (transmembrane protein 82)
- TTC36 (tetratricopeptide repeat domain 36)
- UGT2B10 (UDP glucuronosyltransferase family 2 member B10)
- UPB1 (beta-ureidopropionase 1)
- UROC1 (urocanate hydratase 1)
- ZGPAT (zinc finger CCCH-type and G-patch domain containing)
